GO term: transcription factor binding
Species: Rattus norvegicus
Database: Gene Ontology annotations
Description: Binding to a transcription factor, a protein required to initiate or regulate transcription.
Identifier: GO:0008134
Synonyms: TF binding
Parent terms: is a protein binding
Child terms with annotated genes: transcription coregulator binding (145); general transcription initiation factor binding (62); DNA-binding transcription factor binding (546)
Aspect: molecular function
Further genes annotated only to more specific terms: 649
Evidence codes: IPI physical interaction; ISS sequence or structural similarity

Genes annotated directly (3):
- Fhl2 (four and a half LIM domains 2): enables, ISS
- Nr4a1 (nuclear receptor subfamily 4, group A, member 1): enables, IPI with UniProtKB:Q06219 PMID:10523643
- Ppid (peptidylprolyl isomerase D): enables, ISS
